mmu-miR-217-5p
Mus musculus, RegNetwork

Targets (414):
Klhl29, Sos1, Neurod1, Septin3, Mtpn, Lgalsl, Myot, Rybp, Entr1, Synpr, Snx27, Slc25a28, Scamp2, G3bp2, Ddx4, Sel1l, Hmgb1, Kras, Stag2, Cln3, Rad23b, Usp27x, Zfp879, Gatad2b, Ern1,
B230219D22Rik, Coro1c, Zeb1, Mxi1, Rps24, Camk2a, Snai2, Stxbp5, Sema3a, Slc4a4, Qdpr, Acot12, Stk36, Wapl, Golim4, Nr4a2, Dkk1, Itsn1, Pten, Arf6, Tlk2, Actc1, Morf4l2, Bod1l, Ralgapb,
Grik2, Fbxo11, Tep1, Rspo3, Zfp980, Syn2, Myo1d, Plppr4, Rhot1, Arid2, Prss37, Mid2, Tanc2, Gap43, Stt3a, Mstn, Nf1, Tgm2, Atg101, Rai14, Zfp820, St18, Dctd, Ly6e, Sox9,
Atg2a, Aebp2, Lrp8, Wasl, Tmem178, Ogfrl1, Tbc1d23, Fbln5, Pdp1, Chgb, Epgn, Bag3, Col8a1, Mapk8ip1, Ubl3, Pard3b, Smg1, Zc3h15, B3gat3, Tsn, Rbm39, Cacnb2, Thoc2, Fgf16, Ezh2,
Dach1, Med13, Ndn, Pcsk7, Vat1l, Picalm, Senp7, Kdm3a, Lonrf2, Ptpn1, Eif4a2, Cd37, Actr3b, Dock4, Lcorl, Htra1, Atp1b1, Tacc1, Dnajc5, Luc7l3, Zic1, Rac1, Platr28, Mamdc2, Nectin3,
Clcn4, Mat2a, Kctd9, Kcnk3, Tmtc4, Mipol1, Ppm1l, Kir3dl2, Tiam2, Rictor, Dclk1, Foxg1, Lpar3, Atf7ip, Arfip1, Stau2, Mbd1, Nova1, Sorbs1, Mllt3, Dsc3, Smim41, Asap1, Tdrd7, Aktip,
Tgif2, Rc3h2, Prkag2, Srsf11, Ptprf, Esco1, Mylk2, Fjx1, Mier3, Etv6, Slc25a45, Cnrip1, Tmem167, Gdi2, Hivep3, Ndel1, Fn1, Hira, Cabcoco1, Rbfox1, Zbtb21, Dock3, Cntn5, Nup58, Speg,
Maf, Psip1, Dars1, Dennd2b, Zdhhc16, Tcf7l2, Poglut2, Sir2l1, Tead1, Spock2, Ppm1f, Gart, Bcl11a, Rabl3, Nlgn1, Psmf1, Nmb, Tia1, Gmps, Hspa9, Pakap, Nfat5, Onecut2, Arid1a, Foxp1,
Rbsn, Suz12, Pip5k1c, Asph, Lin9, Yaf2, Stk3, Dynll2, Pgap4, Senp5, Trit1, Crls1, Tacc2, Sox11, Pcna, Polr2h, Sugt1, Mkrn3, Srsf10, Atf6, Nap1l2, Fbxw11, Ccdc117, Ythdc1, Ube2e3,
Dab1, Dyrk1a, Vsnl1, Odc1, Syt9, Acp1, Plekhb2, Gda, Hsph1, Sertad4, Ywhag, Rnf43, Rbm12b1, Eif4e2, Pde4b, Ehmt1, Gdi1, Ccdc68, Aqp4, Phactr1, Wdr3, Nme6, Dctn2, Cldn25, Hnrnpa3,
Ip6k2, Rin2, Gtf2e2, Zc3h14, Ebf1, AI593442, Lmln, Elovl7, Kif2a, Nptn, Rlim, Zfp821, Herpud1, Stag1, Dennd2d, Usp15, Glrb, Fyttd1, Zcchc2, Gnpda2, Cited2, Ncmap, Npas3, Smarca4, Mmp16,
Tnfrsf11b, Armh4, Cad, Lcor, Fndc3b, Trps1, Ppm1d, Fbn2, 2300009A05Rik, Dsg1b, Rap2c, Foxn2, Ywhaz, Mast4, Atg2b, Cd163, Tril, Pkp4, Iffo2, Dock1, Gpbp1, Myef2, Mapk1, Strbp, Gpm6a,
Anln, Hnrnpd, Usp6nl, Bcl6, Taok1, Neto2, Acvr2a, Macf1, Scai, Syncrip, Chst11, Gmfb, Kcnh5, Pcdh17, Zfp410, Riox2, Vmn2r-ps11, Hoxd3os1, Dnmt1, Cdr1os, Adgrb3, Slc38a2, Rrm2b, Klhl10, Cpt1c,
Matr3, Capsl, Dnaja1, Kir3dl1, Tm9sf3, Zfp866, Frmd5, Esr1, Supt16, Polg, Cers6, Supt20, 1700018B08Rik, Sirt1, Eif5b, Anks6, Elovl4, Lif, Fgd1, Treml1, Mkln1, Tpm1, Brd10, Chn2, Krt79,
Slc6a1, B2m, Snrpb, Faf2, Mgat4a, Kdm2b, Arhgef17, 6820408C15Rik, Tbca, Atp6v1a, Usp38, Akap19, E330018D03Rik, Cald1, Opcml, Klf12, Ak4, Dmxl1, Dnajb4, Usp3, Slc39a10, Sec24a, Rtf1, Atg5, Porcn,
Tbc1d15, Zfp518b, Arpc1b, Elac1, Elavl2, Bbx, Thap11, Togaram1, Atp11c, Sh3pxd2a, Rapgef6, 9530068E07Rik, Prkcd, Arrdc4, Gpm6b, Saxo6, Nfia, Plekhm1, Tmsb4x, Ppm1e, Stx1a, Asap2, Btg1c, Zfp711, Vopp1,
Zc3h4, Sod2, Pds5b, Eln, Scn8a, Iars1, Spopl, Ivns1abp, Rragd, Spcs2, Bbs9, Tmem135, C87436, Hnrnpa2b1
